Organism: Rattus norvegicus
Source: Rat Genome Database disease ontology annotations
Evidence codes: ISO sequence orthology

Genes annotated directly (1):
- Nsmf (NMDA receptor synaptonuclear signaling and neuronal migration factor): ISO from OMIM; ISO from ClinVar PMID:25741868

Disease: hypogonadotropic hypogonadism 9 with or without anosmia
A hypogonadotropic hypogonadism that is characterized by autosomal dominant inheritance and has material basis in heterozygous mutation in the NELF gene on chromosome 9q34, sometimes in association with mutation in another gene.
Identifier: DOID:0090085
Synonyms: HH9; NSMF-RELATED CONDITION
Parent terms: is a autosomal dominant disease; is a hypogonadotropic hypogonadism; is a Olfaction Disorders
